umbilical cord blood
Homo sapiens, Harmonizome dataset TISSUES Text-mining Tissue Protein Expression Evidence Scores

Blood from the umbilical cord of a newborn baby. This blood contains high concentrations of stem cells. (BRENDA Tissue and Enzyme Source Ontology, BTO_0004053)

Set type: tissue
Association: protein-tissue associations from automated text-mining of biomedical literature
Measurement: association by text-mining

Genes (589):
CD34, THPO, CD38, FLT3, PROM1, IL3, HLA-C, CSF2, CD4, CD33, CD19, PSMA7, KITLG, NCAM1, HLA-A, HBG2, CD79A, CXCL12, IL6, HBA1, HBA2, CD83, LEP, INS, IGF1,
HOXB4, CD7, IL2, ITGA2B, TNF, TFRC, CD86, EPO, THY1, IL4, CD80, RHD, SPTA1, ITGA5, ITGB3, CD5, CD40, FOXP3, ALB, CD44, AFP, KDR, RHCE, CCL3, ITGAM,
FN1, GLS2, VWF, IL1B, IGFBP3, ANGPTL5, G6PD, HBE1, ICAM1, FTL, FTH1, IGFBP1, DLL1, CR1, SELL, CDH5, SOX2, GYPA, KLRC1, FLT1, IGF2, IL15, CCR5, KLRD1, IL5,
FUT4, KLRB1, SCN2A, ITGAL, CMA1, CD69, VEGFA, TF, FLT3LG, TGFB1, IL2RG, CRP, CD27, ITGA4, TLR4, IL10, CD40LG, B3GAT1, SERPINA7, TLR2, FCER1A, SERPINH1, NANOG, EEIG1, CCR7,
CXCL8, IL7, MPL, FCN2, DLK1, RMC1, ZCCHC10, IL7R, WDR20, HLA-DQB3, GP1BA, STRCP1, STRC, CD36, SCARB2, IL13, PRF1, NOTCH1, ABO, MCAM, ALPL, ANXA5, GSTM1, CXCR4, SCARB1,
APOB, ALPG, FER, ALPP, FXYD5, NES, FUT6, CD58, VCAM1, CCR3, IFNA1, HBB, CD164, NBAS, PTH, CSF3, GATA2, GATA3, NOG, EPOR, HOXD9, SRC, PF4, HPR, GZMB,
ADA, HP, GPX4, IL11, CTLA4, GPX5, SHMT2, GPX1, HLA-G, SRY, GHRL, HAMP, NCR1, IL2RA, HOXA9, HLA-DRB4, CCR1, ATP5MK, HLA-DRB1, NUP98, CCR6, AKT1, FASLG, LPA, CP,
IGFBP2, IFNG, FGF4, NAAA, FGF2, KLRK1, COG2, TNFSF10, CD207, TNNI3, B2M, GSTT4, GSTT1, KIR3DL2, MS4A2, LAG3, CLC, PKM, NFE2, KLF1, RHEBL1, GPHRB, TAL1, CLEC11A, TSPO,
FCGR1A, CXCL10, TNFRSF18, IL6R, BGLAP, KLRC2, ANGPT1, EXTL3, GALC, TERT, TLR9, HLA-E, HBZ, POMC, BDNF, SOD2, CD1C, IL1A, SELE, S100B, CXCR1, F2, ANGPTL2, CD63, TBX21,
PKLR, RUNX1, CCL23, ENO2, MCEMP1, IGKC, KIR3DL1, EPX, MBL2, TNNT2, APOA1, TTR, MIXL1, SERPINC1, ARRDC1, EPDR1, PGF, SLC27A6, SPG7, SELP, CCL4, SRGN, CSH2, ADAT1, HBD,
ERMAP, CASP3, CTDSPL2, F8, PEG10, TG, RAG2, ICAM3, PLAGL1, CCL17, PGK1, MPO, MGAM, AKAP10, HLA-DQB1, STAT3, CD9, RAG1, CSH1, CALHM2, FCN1, SULT2A1, C5AR1, MMP9, PEG3,
TCN2, KLF4, PPBP, HLA-DRB5, CAT, CD1A, ORMDL2, NOS3, LTF, GNG10, HLA-B, PRL, TRAC, LAIR1, TLR8, PI16, KIR2DL1, NDUFV1-DT, IGHV4-39, TNFSF9, ACBD6, CCND3, IL3RA, WBP1L, BCL2L1,
RNASE2, CXCR5, NGF, DNMT3B, NFATC2, FCER2, LGALS1, NSG2, JAK2, PAX4, REN, ANGPTL4, PDXK, SHBG, OSTC, SNRPN, ABCD4, CCL2, PRR16, JUN, MET, MKRN2, PROS1, HSD11B2, CD24,
PTPRC, F3, TLR7, GSR, JAG1, ORMDL1, IL9R, GFAP, CXCR2, CD47, MASP2, RPS4Y1, TIE1, SELPLG, CYP1A1, KEL, GATA4, CHD1L, TLR5, SEBOX, TRIM13, PLG, IL16, IGF2BP1, ABL1,
EVPL, CXCR3, F5, CD276, GOT2, MIR146A, PAX5, KRT18, NGFR, TPSAB1, ETV6, CDKN2A, DNTT, CCL4L1, FBXO44, RBFOX3, CEACAM8, GAD2, LGALS14, BCL11A, ADGRF1, BCR, FOXG1, KIR2DL2, CD48,
AGO3, TPSB2, TLR3, OSBPL5, GSTA1, COBL, MMP2, GIMAP1, MIR184, CCL22, SH2D1A, MRC1, CCL13, CD93, LAMP1, TRH, CCL5, RBP4, MT1B, PAX2, UGT1A6, F9, ITGA2, EEF1A1P6, CFP,
PUM3, ELAVL3, CD68, CBS, TSPY3, TSPY10, ENHO, SLC27A4, GPI, TFCP2, HSF4, AHR, SPP1, LRRC38, CSF3R, MLLT3, RUNX2, OSM, NT5E, BAX, DCT, DAPK2, BMI1, F7, SLC52A2,
LTC4S, RETN, BMP4, IDO1, ABCB1, CD3G, SGCE, ZFPM1, ADAT3, ABCG2, CSF2RA, CCL20, TRIM37, CCL3L1, NNAT, PON1, FUT7, FGR, MT1H, ANGPTL3, CYGB, AHRR, PRDX4, APOA2, CCL4L2,
ZC3HC1, FOXJ2, TLR1, MTHFR, GSTA3, CD160, CCL19, ARHGAP45, GSTA4, GSTA2, SEM1, DPP4, MORC1, ORMDL3, MEIS1, IGHA2, CST3, SAA1, CDKN1A, NR3C1, CABIN1, PRPF18, CD46, VSTM1, PIGT,
APOE, INSM2, HPRT1, NAMPT, LIN52, TSLP, IDS, GALT, H3-7, TNFRSF1B, IL27RA, TP53, ZPBP2, UGT1A1, H3-3A, H3-3B, ANGPT2, HLA-DRB3, CDC42BPA, ARHGEF16, EEF1A1, GSTP1, BMP2, CALCA, CSN1S1,
GC, GOT1, GBA1, KRT19, GYPC, PLAT, ACAN, GSTT2, MTARC1, TIMP1, OAT, HBQ1, H1-3, SFTPC, EBF1, TMEM176A, UHMK1, FGF1, ZMYM3, MYO1G, UROS, GSTT2B, F2R, ACE, TRIM8,
HSD17B11, GGT1, ESD, SOX9, CRHBP, CLEC4C, SPARC, LILRA1, CASP8, IRX6, CCL16, ADM, MBP, HFE, BIRC7, CRISPLD2, CCR8, CD177, SYK, NAGLU, AS3MT, RARRES2, LST1, IRF7, AADACL3,
PODXL, BPI, ICAM4, SALL4, HOXA10, PRG4, FCGR2B, CCL8, ARSH, LGALS13, JAKMIP1, PELO, TP53BP1, IL1RN, EPB42, CXCR6, JAK3, AIRE, TNFRSF1A, MIR145, GNL3, CXCL5, IFNB1, FUT9, NFAT5,
PIM2, L3MBTL1, GPC4, FZD5, IRX3, FGF7, HSPA1A, WEE1, WNT10B, EIF3A, FZD1, CES1, ETV3, LINC00207
